Organism: Homo sapiens
Source: Harmonizome dataset HMDB Metabolites of Enzymes
Set type: metabolite
Association: protein-metabolite associations by manual literature curation
Measurement: association by literature curation

Genes (34):
APOA1, APOA4, APOA5, APOB, APOC3, APOE, CD36, CEL, CES1, CETP, CPT1A, CPT1B, CPT2, DGAT1, DGAT2, LIPA, LIPC, LIPE, LIPF, LIPG, LPL, MGLL, MOGAT1, MOGAT2, MOGAT3,
MTTP, P4HB, PLB1, PNLIP, PNLIPRP1, PNLIPRP2, PNPLA3, PNPLA4, SLC27A1

Gene set: TG(20:1(11Z)/20:2n6/22:2(13Z,16Z))
Link: http://www.hmdb.ca/metabolites/HMDB50632
